Set: kdm5c
Organism: Homo sapiens
Source: Harmonizome dataset GeneRIF Biological Term Annotations
Set type: biological term
Association: gene-biological term associations from literature-supported statements describing functions of genes
Measurement: association by literature curation
lysine (K)-specific demethylase 5C. This gene is a member of the SMCY homolog family and encodes a protein with one ARID domain, one JmjC domain, one JmjN domain and two PHD-type zinc fingers. The DNA-binding motifs suggest this protein is involved in the regulation of transcription and chromatin remodeling. Mutations in this gene have been associated with X-linked mental retardation. Alternative splicing results in multiple transcript variants. [provided by RefSeq, Apr 2009] (NCBI Entrez Gene Database, 8242)

Genes (2):
RNF111, KDM5C
